Organism: Homo sapiens
Source: miEAA, miRPathDB GO Biological process mature

microRNAs (2):
- hsa-miR-1178-5p
- hsa-miR-155-5p

microRNA set: negative regulation of endocytosis
